Organism: Homo sapiens
Source: CellMarker 2.0
Tissue: Lung
Condition: normal

Marker genes (18):
- CD160 (CD160 molecule): experiment (PMID 31892341)
- STMN1 (stathmin 1): experiment (PMID 34330889)
- GNLY (granulysin): experiment (PMID 33657410, 34603282)
- NCR1 (natural cytotoxicity triggering receptor 1): experiment (PMID 31892341)
- H4C3 (H4 clustered histone 3): reported as HIST1H4C; experiment (PMID 34330889)
- NKG7 (natural killer cell granule protein 7): experiment (PMID 32603599, 33083004, 33657410, 34603282, 34914922)
- KLRD1 (killer cell lectin like receptor D1): experiment (PMID 34330889, 34603282)
- FCGR3A (Fc gamma receptor IIIa): experiment (PMID 34330889)
- FASLG (Fas ligand): experiment (PMID 34603282)
- HMGB2 (high mobility group box 2): experiment (PMID 34330889)
- TYROBP (transmembrane immune signaling adaptor TYROBP): experiment (PMID 33657410)
- GZMA (granzyme A): experiment (PMID 35213222)
- ITGAE (integrin subunit alpha E): reported as CD103; review (PMID 33272899)
- KIR2DL4 (killer cell immunoglobulin like receptor, two Ig domains and long cytoplasmic tail 4): experiment (PMID 34603282)
- KLRC1 (killer cell lectin like receptor C1): experiment (PMID 34914922)
- KLRF1 (killer cell lectin like receptor F1): experiment (PMID 32603599, 34127431)
- KLRB1 (killer cell lectin like receptor B1): experiment (PMID 34603282, 34914922)
- NCAM1 (neural cell adhesion molecule 1): reported as CD56; experiment (PMID 31860339, 31892341, 33879239, 34330889, 34914922)

Cell type: Natural killer cell, Lung
Cell Ontology: CL:0000623
Papers: Mapping of NKp46(+) Cells in Healthy Human Lymphoid and Non-Lymphoid Tissues. Frontiers in immunology 2012 (PMID 23181063) | A Human Lung Challenge Model to Evaluate the Safety and Immunogenicity of PPD and Live Bacillus Calmette-Guérin. American journal of respiratory and critical care medicine 2019 (PMID 31860339) | scRNA-seq assessment of the human lung, spleen, and esophagus tissue stability after cold preservation. Genome biology 2020 (PMID 31892341) | Single-Cell Transcriptomic Analysis Identifies a Unique Pulmonary Lymphangioleiomyomatosis Cell. American journal of respiratory and critical care medicine 2020 (PMID 32603599) | Single-cell transcriptome atlas of lung adenocarcinoma featured with ground glass nodules. Cell discovery 2020 (PMID 33083004) | Multidimensional molecular controls defining NK/ILC6 identity in cancers. Seminars in immunology 2020 (PMID 33272899) | COVID-19 immune features revealed by a large-scale single-cell transcriptome atlas. Cell 2021 (PMID 33657410) | IFN-γ and TNF-α drive a CXCL10+ CCL2+ macrophage phenotype expanded in severe COVID-24 lungs and inflammatory diseases with tissue inflammation. Genome medicine 2021 (PMID 33879239)
